GO term: ionotropic glutamate receptor complex
Species: Macaca mulatta
Database: Gene Ontology annotations
Description: A multimeric assembly of four or five subunits which form a structure with an extracellular N-terminus and a large loop that together form the ligand binding domain. The C-terminus is intracellular. The ionotropic glutamate receptor complex itself acts as a ligand-gated ion channel; on binding glutamate, charged ions pass through a channel in the center of the receptor complex.
Identifier: GO:0008328
Parent terms: is a monoatomic ion channel complex; is a neurotransmitter receptor complex
Child terms with annotated genes: NMDA selective glutamate receptor complex (8); AMPA glutamate receptor complex (24); kainate selective glutamate receptor complex (5)
Aspect: cellular component
Evidence codes: IEA electronic annotation

Genes annotated directly (2):
- GRID2 (glutamate ionotropic receptor delta type subunit 2): part of, IEA
- SHISA9 (shisa family member 9): part of, IEA

Further genes annotated to more specific terms (35):
GRIA1 CACNG7 GRIN3A ABHD12 EPS8 GRIK4 CACNG5 VWC2L GRIK2 GRIK5 CACNG4 GRIN2A GRIN2C CACNG8 SHISA8 CPT1C DLG4 OLFM3 CACNG2 VWC2 GRIN2B GRIA2 SHISA6 NRN1 GRIN2D
GRIA3 SACM1L GRIK3 GRIN1 CACNG3 GRID1 ABHD6 GRIK1 GRIN3B GRIA4
